# nuclear-transcribed mRNA poly(A) tail shortening (GO:0000289)

Organism: Caenorhabditis elegans
Source: WormEnrichr library Coexpression Predicted GO Biological Process 2018
Set type: genes predicted for the term from their co-expression with genes already linked to it

Genes (200):
ten-1, aspm-1, xpo-1, teg-4, vab-1, patr-1, nasp-2, ccar-1, hda-1, math-33, dna-2, npp-6, imb-2, cpsf-1, snrp-200, asd-1, icp-1, let-363, rha-1, par-3, cdc-25.2, let-92, set-16, cdl-1, unc-71,
egl-27, jmjd-2, him-1, spt-5, hira-1, npp-8, sup-17, vps-15, gsp-2, rod-1, ssl-1, spt-16, hsr-9, sam-10, gei-4, hmp-2, ani-1, mcm-7, dsh-2, top-2, npp-5, src-1, hcp-6, pig-1, chaf-2,
mep-1, plx-1, mes-3, ect-2, lin-38, mcm-4, atm-1, let-526, ama-1, dcap-2, hcf-1, ced-9, dcr-1, cyk-4, plk-1, swsn-1, trr-1, sup-26, hcp-1, scc-1, T16G12.6, nhl-2, tam-1, zyg-9, par-4,
thoc-1, ccr-4, imb-3, depd-5, cmtr-1, dhhc-8, apc-17, cdh-4, sur-2, kin-4, dpy-28, csk-1, met-2, glp-1, rme-6, mus-101, mes-4, vps-50, ints-1, tlk-1, mcd-1, ubr-5, cnt-2, let-711, smc-4,
pold-1, isw-1, cand-1, npp-14, hecd-1, tftc-1, taf-6.2, bmk-1, cbp-1, mtm-3, lag-1, npp-7, chd-3, npp-11, cdk-2, wve-1, tba-2, gld-4, mrck-1, phf-10, mel-28, wnk-1, unc-40, ddx-17, tra-2,
rnr-1, hrpa-1, noca-1, lin-36, athp-2, smgl-2, let-418, hpo-11, smk-1, rgr-1, npp-10, efl-1, gip-1, paa-1, mut-7, mes-1, ifet-1, set-2, gck-4, spr-5, crml-1, mel-11, ulp-2, pbrm-1, lem-2,
taf-1, lat-1, daf-15, npp-3, npp-15, pkn-1, alg-2, zen-4, cam-1, glo-2, ZK524.4, sdc-1, tim-1, lex-1, sax-2, nfi-1, gex-3, prp-8, pole-1, let-765, eel-1, sin-3, pqe-1, npp-21, apc-1,
srgp-1, taf-2, rict-1, lin-13, gex-2, scc-3, tba-1, gcn-2, sftb-1, spdl-1, scc-2, drp-1, emb-5, capg-1, arid-1, coh-1, soap-1, apr-1, sax-7, mys-2, pfs-2, ergo-1, snf-6, rga-4, zyg-12
